# negative regulation of skeletal muscle acetylcholine-gated channel clustering

Organism: Mus musculus
Source: Gene Ontology annotations
Aspect: biological process
Evidence codes: IMP mutant phenotype

Any process that stops, prevents or reduces the frequency, rate or extent of skeletal muscle acetylcholine-gated channel clustering.

Genes annotated directly (1):
- Fzd9 (frizzled class receptor 9): involved in, IMP PMID:24860427

Identifier: GO:1904394
Synonyms: down regulation of skeletal muscle acetylcholine-gated channel clustering; down regulation of skeletal muscle AChR clustering; down regulation of skeletal muscle nicotinic acetylcholine receptor clustering; down-regulation of skeletal muscle acetylcholine-gated channel clustering; down-regulation of skeletal muscle AChR clustering; down-regulation of skeletal muscle nicotinic acetylcholine receptor clustering
Parent terms: is a negative regulation of receptor clustering; is a regulation of skeletal muscle acetylcholine-gated channel clustering
Regulates: negatively regulates skeletal muscle acetylcholine-gated channel clustering
